Organism: Canis lupus familiaris
Source: miRDB v6.0
Method: targets predicted by MirTarget, scored from 50 to 100; a score above 80 is most likely real

Predicted targets, score 80 to 90 (31):
- CUEDC1 (CUE domain containing 1)
- LNPK (lunapark, ER junction formation factor)
- LOC607038 (bile acid receptor-like)
- KALRN (kalirin RhoGEF kinase)
- ENPP4 (ectonucleotide pyrophosphatase/phosphodiesterase 4)
- CNOT2 (CCR4-NOT transcription complex subunit 2)
- TMTC4 (transmembrane O-mannosyltransferase targeting cadherins 4)
- EXOC6B (exocyst complex component 6B)
- TMEM167A (transmembrane protein 167A)
- NEK6 (NIMA related kinase 6)
- ACTR5 (actin related protein 5)
- CEP135 (centrosomal protein 135)
- TTC13 (tetratricopeptide repeat domain 13)
- COL5A2 (collagen type V alpha 2 chain)
- VPS13C (vacuolar protein sorting 13 homolog C)
- ADGRG6 (adhesion G protein-coupled receptor G6)
- NUDCD2 (NudC domain containing 2)
- CCDC174 (coiled-coil domain containing 174)
- BCAN (brevican)
- GSKIP (GSK3B interacting protein)
- TRIM36 (tripartite motif containing 36)
- MMGT1 (membrane magnesium transporter 1)
- SLITRK4 (SLIT and NTRK like family member 4)
- MED1 (mediator complex subunit 1)
- GOLIM4 (golgi integral membrane protein 4)
- TARDBP (TAR DNA binding protein)
- MYRF (myelin regulatory factor)
- HOXB2 (homeobox B2)
- NR2F2 (nuclear receptor subfamily 2 group F member 2)
- RBM41 (RNA binding motif protein 41)
- HOOK3 (hook microtubule tethering protein 3)

Predicted targets, score 90 to 100 (11):
ACSL1, GID8, PAN3, PCGF2, PHLDB2, RBM18, SACK1B, SINHCAF, TENT4B, TYW5, ZNF804B

Transcript models since retired from RefSeq, score 80 or more (63):
- XM_003433561
- XM_005615462
- XM_005618318
- XM_005620305
- XM_005623774
- XM_005624580
- XM_005625404
- XM_005627492
- XM_005629988
- XM_005629989
- XM_005630078
- XM_005630079
- XM_005630648
- XM_005633317
- XM_005633935
- XM_005635274
- XM_005635275
- XM_005635923
- XM_005637010
- XM_005637177
- XM_005639576
- XM_005639577
- XM_005639578
- XM_005639579
- XM_005639580
- XM_005640340
- XM_005641892
- XM_014107663
- XM_014107664
- XM_014108711
- XM_014108778
- XM_014110199
- XM_014110200
- XM_014110201
- XM_014111009
- XM_014111220
- XM_014111925
- XM_014111926
- XM_014111927
- XM_014111930
- XM_014111931
- XM_014111932
- XM_014111933
- XM_014114982
- XM_014116148
- XM_014116603
- XM_014116623
- XM_014117630
- XM_014119291
- XM_014119795
- XM_014120046
- XM_014120156
- XM_014120725
- XM_014120726
- XM_014121374
- XM_014122728
- XM_531700
- XM_536371
- XM_537975
- XM_542141
- XM_546734
- XM_549173
- XM_852283

microRNA: cfa-miR-202
